Set: MP_ABNORMAL_GASTRULATION
Species: Mus musculus
Database: MSigDB 2026.2.Mm, Mammalian Phenotype Ontology
Description: any anomaly in the development and invagination of the embryonic germ layers
Exact source: MP:0001695

Members (460):
2310011J03Rik, 4933427D14Rik, Actr5, Actr8, Acvr1, Acvr2a, Adamts9, Afdn, Aldh1a2, Alg13, Alg5, Alg8, Amn, Ankmy2, Ankrd11, Ap2s1, Apc, Aph1a, Arc, Arf4, Arhgef7, Arid1a, Armc5, Arnt, Arpc5,
Arpp19, Asf1a, Atad3a, Atp1b1, Axin1, B4gat1, Bard1, Bcor, Bcs1l, Bicc1, Bicral, Bmp2, Bmp4, Bmp8b, Bmpr2, Borcs6, Bptf, Cars2, Casc3, Ccdc59, Ccdc93, Ccnf, Cd2bp2, Cdh2, Cdh5,
Cdk8, Cenpo, Cep20, Cep41, Cfc1, Chd1, Chd7, Chd8, Chp1, Chrd, Cited2, Ckap5, Clcc1, Clpx, Cluap1, Cmtr2, Col2a1, Commd1, Cops2, Cops3, Cops5, Cpap, Crb2, Cripto, Csk,
Cstf2, Ctbp2, Ctnnb1, Cubn, Cul1, Cul3, Cxxc1, Cyp26a1, Dab2, Dact1, Dad1, Dap3, Daxx, Dbn1, Dctn1, Ddx59, Dennd1a, Det1, Dhx29, Dhx30, Dhx9, Diaph3, Disp1, Dlg3, Dll1,
Dnaaf2, Dnmt1, Dolk, Dph1, Dph3, Dppa1, Dpy30, Drap1, Dsp, Dync2li1, E4f1, Ecsit, Efl1, Ehbp1, Eif4g2, Eipr1, Elf5, Eloa, Elof1, Elp1, Enpp2, Ep300, Epb41l5, Exoc4, Exosc1,
Ext1, Ext2, Ezh2, Faf2, Fars2, Fastkd5, Fermt2, Fgf8, Fgfr1, Fgfr2, Flcn, Flrt3, Flt1, Fn1, Fntb, Folr1, Foxa2, Foxd3, Foxf1, Foxh1, Furin, G6pdx, Gata4, Gata6, Gatad2a,
Gclc, Gcn1, Gdf3, Glmn, Glrx3, Gm42742, Gmeb2, Got2, Gpx4, Grb2, Greb1l, Gt(ROSA)26Sor, Hacd2, Hand1, Hars2, Has2, Hdac3, Hgs, Hira, Hlcs, Hnf1b, Hnf4a, Hnrnpc, Hnrnpu, Hsbp1,
Hsp90b1, Htt, Hus1, Huwe1, Hyls1, Ift122, Ift172, Ift43, Ift52, Ift57, Ift88, Ilk, Ints10, Ints15, Invs, Ipmk, Ipo11, Ipo9, Isca1, Isyna1, Itga5, Junb, Kat2a, Kat7, Kctd5,
Kdm1a, Kdm2a, Kdm6a, Kdm8, Kif3a, Kif3b, Kif5b, Kmt2b, Krit1, Lama1, Lamb1, Lefty2, Lhx1, Lmbrd1, Lmo2, Mars2, Max, Mbd4, Mbtps1, Mdfi, Mdh2, Mdm2, Megf8, Mesd, Mesp1,
Mesp2, Metap2, Metrn, Mgat1, Mks1, Mmachc, Mob4, Mpi, Mrpl22, Mrpl3, Mrpl41, Mrpl44, Mrps18c, Mrps22, Mrps25, Mtch2, Mthfd1l, Mtor, Mtpap, Mtx2, Myc, Myh9, Myrf, Nadk2, Nars2,
Nckap1, Ndufa11, Ndufa13, Ndufa9, Ndufb5, Ndufs7, Ndufs8, Nf2, Nhlrc2, Nodal, Nog, Nono, Nphp3, Nr4a3, Nr5a2, Nr6a1, Nsd1, Nsmce2, Numb, Nup54, Nup98, Opa1, Otud5, Otx2, Ovol2,
Pabir1, Palb2, Pax3, Paxip1, Pcgf1, Pcnp, Pdgfra, Pdhb, Pdpk1, Pelo, Pgp, Phgdh, Pibf1, Pign, Pigq, Pik3c3, Pisd, Pitx2, Pkd1l1, Pkd2, Pkm, Pkn2, Plpp3, Pnn, Pnpla6,
Pofut2, Poglut1, Pole2, Polg2, Ppox, Ppp1r35, Ppp1r8, Pprc1, Prkar1a, Prkci, Procr, Psmd4, Psmg1, Ptbp1, Pten, Ptk2, Ptk7, Ptpn11, Ptpn12, Ptprb, Qki, Rab10, Rab11a, Rab7, Rac1,
Rad1, Rad51d, Rad9a, Ramac, Rangap1, Rapgef2, Rbbp7, Rbl2, Rbm14, Rdh10, Rev3l, Rfc1, Rfx3, Rgl1, Rnf111, Rnf2, Romo1, Rprd2, Rps27, Rps6ka6, Rrn3, Rttn, Sall4, Sass6, Sbds,
Scrib, Sdhaf2, Sepsecs, Serpinb5, Setd1a, Setd2, Sfmbt2, Ska2, Slc30a9, Slc31a1, Slc34a2, Smad1, Smad2, Smad4, Smad5, Smg1, Smo, Snai1, Snrnp40, Sox17, Sox2, Sp2, Spint2, Sptssa, Srd5a3,
Srf, Ss18, Stat3, Stk11, Strap, Strip1, Strn3, Sufu, Supt20, Syf2, T, Taf13, Tal1, Tbx20, Tbx6, Tcof1, Tdg, Tead1, Tedc2, Tfap2c, Tfg, Tgds, Timm22, Tjp1, Tjp2,
Tlk2, Tln1, Tlx2, Tmed2, Tmem70, Tomm70a, Tpk1, Tpt1, Traf7, Trim28, Trim33, Trim59, Trit1, Trp63, Tsg101, Tsix, Ttbk2, Txnrd1, Ube2m, Ubiad1, Ubr5, Ubtf, Ugcg, Ugdh, Uggt1,
Uhrf1, Uqcc3, Uqcr10, Urm1, Usb1, Usp39, Usp9x, Vangl2, Vcan, Vcl, Vps26a, Vps41, Vps45, Vps54, Vrtn, Washc4, Wasl, Wdr25, Wdr35, Wls, Wnt3, Wnt3a, Xrcc1, Yap1, Ylpm1,
Zbtb17, Zeb2, Zfat, Zfp568, Zfp710, Zfp949, Zfr, Zic2, Zic3, Zmym2
